# Posterior placode cell, Skin

Organism: Homo sapiens
Source: CellMarker 2.0
Tissue: Skin
Condition: normal

Marker genes (1):
- GBX2 (gastrulation brain homeobox 2): experiment (PMID 32494013)

Papers: Hair-bearing human skin generated entirely from pluripotent stem cells. Nature 2020 (PMID 32494013)
